Organism: Homo sapiens
Source: miEAA, miRWalk Organs mature

microRNAs (5):
hsa-miR-125b-5p, hsa-miR-155-5p, hsa-miR-106a-5p, hsa-miR-195-5p, hsa-miR-19b-3p

microRNA set: Placenta
